Organism: Mus musculus
Source: miEAA, GO Annotations indirect mature

microRNAs (6):
- mmu-miR-541-5p
- mmu-miR-7b-5p
- mmu-miR-24-3p
- mmu-miR-9-5p
- mmu-miR-149-5p
- mmu-miR-324-3p

microRNA set: formation of structure involved in a symbiotic process (GO:0044111)
